Organism: Homo sapiens
Source: Enrichr library Rare Diseases AutoRIF ARCHS4 Predictions
Set type: genes associated with a disease
Resource: https://amp.pharm.mssm.edu/geneshot/

Genes (200):
ABCC1, ABCD1, ACSL1, ACTN1, ADM, ADORA2A, AMPD3, ANXA11, ANXA5, ARAP1, ARHGAP31, ARHGEF11, ARHGEF2, ATP13A3, B4GALT5, BCL3, C1QA, C1QC, C1R, C1S, CAPNS1, CAPZB, CCR5, CCRL2, CD274,
CD40, CD68, CD81, CDKN1A, CEBPB, CHMP4B, CHPF2, CLCF1, CLCN7, CREG1, CTSA, CTSB, CTSD, CTSL, CTSZ, CXCL3, CXCL8, DENND5A, DHX58, DRAM1, ECE1, EFEMP2, EHD1, ELL, EMILIN1,
EMILIN2, ENG, FAM20C, FCGRT, FNDC3B, FOSL2, FTL, FURIN, GAA, GAK, GNAI2, GNS, GPR84, GRAMD1A, GRINA, GRN, H6PD, HELZ2, HEXB, ICAM1, IER3, IFNGR2, IGF2R, IL13RA1, IL1B,
IL1RN, IL27, IL6, INF2, IRAK2, ISY1-RAB43, ITGB5, LACTB, LAMB2, LAMP1, LASP1, LILRB2, LILRB4, LRP1, LRP10, MAFG, MAN2B1, MAPKAPK2, METRNL, MGAT1, MINK1, MMP14, MMP19, MOB3C, MRC2,
MSC, MVP, MYH9, MYO9B, NAGLU, NDST1, NECTIN2, NFKB1, NFKB2, NIBAN2, NINJ1, NIPAL4, NUCB1, OASL, OGFR, PDCD1LG2, PFKFB3, PIK3R5, PILRA, PIM3, PLAUR, PLEKHM2, PLEKHO2, PLXND1, PML,
PNPLA6, PPARD, PPP1R12C, PPP1R18, PSAP, PTGS2, PTPN1, PTX3, PXDC1, RAB35, RAB5C, RAB7B, RAPGEF1, RCN3, RELB, RIPK1, RNF19B, RRAS, RRBP1, SBNO2, SDF4, SEC61A1, SERPINB2, SIGLEC1, SIRPA,
SLAMF7, SLC12A4, SLC15A3, SLC2A6, SLC39A13, SLC39A7, SNX9, SOCS3, SOD2, SPHK1, SPSB1, SQOR, SQSTM1, SRC, SZRD1, TAOK2, TBC1D2B, TFE3, TGFBR2, TGOLN2, TICAM1, TIMP2, TLN1, TMBIM1, TMEM127,
TMEM63B, TNF, TNFAIP2, TNFRSF1A, TNFRSF1B, TNIP1, TNS3, TOM1, TPCN1, TPM4, TPP1, TRAF1, TRIM25, TRIP10, TSPAN4, TYMP, UBE2Z, UNC93B1, USP12, VASP, WDR1, ZC3H12A, ZDHHC5, ZNFX1, ZYX

Gene list: Intervertebral disc disease
